Organism: Rattus norvegicus
Source: Gene Ontology annotations
Aspect: biological process
Evidence codes: IDA direct assay

Genes annotated directly (1):
- Napb (NSF attachment protein beta): involved in, IDA (has input Nsf) PMID:11931741

Further genes annotated to more specific terms (9):
Tnnt2, Sln, Atp2a1, Tor1aip2, Plscr1, Rgn, Pln, Napa, Tor1aip1

GO term: regulation of ATP-dependent activity
Any process that modulates the rate of an ATP-dependent activity.
Identifier: GO:0043462
Synonyms: regulation of adenosinetriphosphatase activity; regulation of ATPase activity
Parent terms: is a regulation of molecular function
Child terms with annotated genes: negative regulation of ATP-dependent activity (3); positive regulation of ATP-dependent activity (7); regulation of ATPase-coupled calcium transmembrane transporter activity (3)
